Organism: Bos taurus
Source: Gene Ontology annotations
Aspect: biological process
Evidence codes: IEA electronic annotation

Genes annotated directly (1):
- IGF1 (insulin like growth factor 1): involved in, IEA

GO term: negative regulation of vascular associated smooth muscle cell apoptotic process
Any process that stops, prevents or reduces the frequency, rate or extent of vascular associated smooth muscle cell apoptotic process.
Identifier: GO:1905460
Synonyms: down regulation of vascular associated smooth muscle cell apoptotic process; down regulation of vascular smooth muscle cell apoptotic process; down regulation of VSMC apoptotic process; down-regulation of vascular associated smooth muscle cell apoptotic process; down-regulation of vascular smooth muscle cell apoptotic process; down-regulation of VSMC apoptotic process
Parent terms: is a negative regulation of smooth muscle cell apoptotic process; is a regulation of vascular associated smooth muscle cell apoptotic process
Regulates: negatively regulates vascular associated smooth muscle cell apoptotic process
